OR2W1 (Homo sapiens): relations recorded in MSigDB transcription factor motif sets

OR2W1 has its expression controlled by HNF1A; POU3F2.